Organism: Mus musculus
Source: MSigDB 2026.2.Mm, GO biological process

Members (5):
Cep192 Cpap Mzt1 Nin Tppp

Set: GOBP_MICROTUBULE_NUCLEATION_BY_MICROTUBULE_ORGANIZING_CENTER
microtubule nucleation by microtubule organizing center
Exact source: GO:0051418
